Regulator: STAT3 (signal transducer and activator of transcription 3)
Species: Homo sapiens
Database: RegNetwork

Targets (1254):
HMSD, HLA-DRB1, APP, LAMA3, HSPA1B, LOC100270804, SLC16A14, MUC1, STAT1, DDA1, ETV3, BRD8, KLK7, UBTF, HOXB3, MIR4281, RFTN1, PANX1, MIR758, PIAS3, MIR3064, CSF3, CXCL2, QARS, DNMT1,
MAN1A1, MIR585, DSC2, TMPRSS11D, COL4A2-AS1, POLR1A, MUS81, C16orf54, VIRMA, MGAT1, POMC, FAT2, ARHGAP40, PSMB9, LCP1, KIAA0586, MBNL1-AS1, STAT4, KLF9, CREM, PRKAG3, ANK3, CIMAP1B, KRT17, PZP2P,
POLD3, HAMP, RPL35, DIXDC1, HCK, MAP3K7, STING1, ARID4B, MAPK8, XG, PTMA, RUNX3, AR, P2RY2, POU2F1, MIR323A, NOL3, SSBP4, FUT3, DLK2, DSC1, MIR762, KPNA6, CRPPA-AS1, RPL13AP20,
STEAP2, IRF2, NAMPT, TLCD1, SOCS5, MMP9, UBL7, ITPKC, IL1RN, C12orf71, SLC9A6, PDE4D, SLC13A1, ZNF599, INTS10, GAST, PDIA3, TERT, SCAF11, NAPSA, MED24, CCDC22, MYD88, HSPB1, OAS1,
TIMP3, CPEB4, ETV2, ADTRP, PRKAB1, CYBC1, KSR1, MIR369, OLR1, EGFR, MIR93, DICER1, CCL2, SMAD7, OPRM1, RBIS, SLC1A7, MTMR3, HMOX1, C2, NDRG1, STAU1, PCSK5, ABCA1, SALL4,
XKR6, IL6, TMEM100, SOCS1, ESCO2, PCDHB8, GATA3, NPTX2, SNORD117, PTTG1IP, PLA2G4D, ARFIP1, MUC4, STEAP4, DHRS13, MAPK1, RALYL, MAP3K14, NDUFA13, IFT80, BMX, IFNAR1, ZCCHC7, TLR2, CBFA2T2,
WSB1, PIK3C2B, CHRFAM7A, FLT1, ZNF444, GREM1, CAMTA1, CYP19A1, CCNC, OGG1, TMT1B, RIT1, ZNF460, SFR1, SPRED2, SERINC2, NRN1L, TRIM15, LYRM1, MTRNR2L1, TPK1, MMP2, BCL2L1, AMMECR1, CDK4,
HNRNPA3P1, LINC00520, RGS20, FAHD2B, FGF2, PTGS2, CES4A, SLC1A5, BHLHE40, HSP90AB1, ANKRD46, FAS, PARP9, ACTG1P20, APRT, LPP, DTX3L, PDF, C1QTNF1, RHBDL3, GRK1, ERP44, SNORD37, LCMT1, COL27A1,
PLA2G4E, KLK5, LIPG, CLEC9A, MIR541, HOXB4, GNPDA1, RRAS, SPI1, ANGPT1, FERMT2, DOCK6, KAT5, CSF2RB, HSP90AA2P, DBP, CCR5, CIAO2B, RAB3IL1, PROS1, HSD3B7, MMP1, ETV6, LAT, CORO1A,
C4BPA, LAMC2, PIAS1, TMEM256, BUD31, TRH, AKT2, ASF1B, GATA2, TMED5, CASP9, PKLR, TMEM60, SERPINB7, STMN1, HDAC2, CAP1, MAPKAPK3, TNF, TWIST1, SLC26A6, ARHGAP1, ONECUT2, OXTR, CHI3L2,
TMPRSS13, IGF1, CASP4, WFDC2, SDR16C5, MIR329-1, DUOXA2, RGS3, FLOT1, CLK3, DUSP22, HSPA4, TCF4, C17orf58, BMP5, FLT3, TP53, MIRLET7B, OTUD3, IFNG, DACT1, GSDMC, NCRUPAR, NHLRC4, VWA5A,
DMKN, FCGR1BP, PIAS2, CDC7, RNF213, S100A9, SMCR8, ELMO1, P2RY11, C1S, EHMT2, CLN3, CALB2, HES1, USP32, DUSP23, THAP8, RNPS1, IL7R, BMPR1B, ZNF2, PIM2, SNCB, NFIB, IFNAR2,
RASA1, TET2, MARCHF5, SLC35D4, FHIP1B, KRT14, WDR81, FOXN3-AS1, CDKN1A, SLC10A6, LCMT2, SACK1H, SLC9A5, CHMP2A, MPPED2, WBP1L, MYC, MIR2277, IRF2BP2, RRAGD, ZC3H3, SLC25A32, MAK16, PALS2, AIG1,
PRPF4, MON1B, INTS7, SRP54, SUB1, MYH14, SP140, CD79A, PIK3R5, DENND4A, MCL1, PRKD1, ZNF473, LINC01270, NOX4, NMI, MMP14, VIP, MSANTD3, FCGR2A, NUP107, IKBKE, SOCS2, CENPBD2P, ZNF800,
PUSL1, MIR487B, EVA1A, PRKAB2, TP63, AGR2, MVP, ELP2, IGFL1, ANKRD30BL, DDX59, CDH1, PI3, FCER2, SYK, ANKS1A, PGK1, BTG1, PRNP, ATP2B4, CRYBG1, SMG1, PRDM1, RPL32, SRCAP,
DLGAP1-AS1, LOC100128288, KLC3, PIAS4, MIR145, SHANK2, TRIB1, EPAS1, F9, HP, GSDMD, SBSN, STAR, KLF6, PML, DCTN5, MIR25, HES5, SACK1A, IL23R, CFB, CFLAR, MIR106B, CGAS, MRPL23-AS1,
GTF2I, DSG3, ETV5, AP3S1, SPATA46, HOOK2, NR1H3, OSMR, ALG14, GNB3, TSHZ1, MAPK8IP3, MT1L, MAGI1, FOS, CDKN1B, GFRA1, PDE6A, CALD1, DIRAS3, LAMB3, IKZF3, MIR4740, ARGLU1, GARNL3,
SLC25A44, HPN-AS1, WDR20, KIF20A, INHBB, CD274, SERPINB1, ARL4C, PRR7-AS1, TMEM208, HIVEP2, ARF3, MIR494, GLMP, HEATR1, MMP10, LONRF3, ULK4P1, SMAD4, TWIST2, FANK1, DDIT3, ASPH, PPARGC1A, SOS1,
MIR496, TRIM3, KLK10, IL12RB1, TMEM8B, SYT1, LINC01619, PDLIM1, MYO1B, EPHA3, MIR711, NFKB1, KLK8, MIR4763, STAT5A, FCGR1A, MIR377, RPS27L, MDH1B, BMAL2, SPEF1, GPR55, SDE2, LGI1, FAM78A,
WNT3, TSLP, NSRP1, SHTN1, CCND1, C5, PHB1, PPARA, LINC00626, HLA-DMB, IL13RA1, PRSS27, SLC46A3, PLD1, NR2C2, ZIC3, USP7, ADAMTS1, HRH2, FXYD3, ARIH2, BCAS4, CREB1, CYP21A2, PCOLCE,
IL21R, DENND1A, MUTYH, H6PD, KIF4A, TMEM253, STK11, AEBP1, AIM2, POU2F2, SMG7, GPAA1, GART, IL2, CALML3, APBB1IP, RUNX1, CYP1B1, LINS1, BRCA1, ASCL3, NCOA1, MIR381, SLC25A14, GATA1,
VDR, TRAPPC11, TUSC1, NIPAL4, STAP2, NHLRC1, CENPX, TARS1, ICAM3, ARRDC5, IL20, NUDCD1, HDAC7, SPATA41, LOC554206, MIRLET7A3, XPO5, GOLT1B, TMEM43, MIR1197, ARFGAP2, MBNL1, VCAN, SAMSN1, EBI3,
ARHGAP36, IL4I1, LIPA, PLA2G3, OSCAR, FADS3, ZNF467, ITGAX, KRTDAP, SYNCRIP, HOXA10-AS, RASAL3, CLNK, TNIP3, MNT, ITIH4, THAP4, NEAT1, HSPE1, MAPK3, NOX1, RAB10, NOX5, AGR3, DSG1,
SLC8A2, ZBTB7C, FGFR3, PTPN13, TMEM222, ESR2, EDN2, TMEM74B, DARS1, MIR26B, ZNF689, MSANTD2, JUNB, ACAA2, KYNU, SERPINB3, VWA7, ULBP2, TGIF1, NR4A2, CCL22, CCR1, UBE2D3, ZSWIM1, PDGFRA,
EGR1, HRH1, MICA, ITIH1, SETD5, IKZF4, SOCS4, SAT1, FERMT1, TTC41P, ARPC5L, UCP2, LPP-AS2, DPY19L1, IMMP2L, SYNPO, SDCBP2-AS1, CRP, BHLHE22, RPL26, NIBAN2, SPIB, ARPC5, LINC01554, MIR329-2,
COX5B, KERA, ZNF407-AS1, CYP21A1P, ZDHHC5, TNFRSF8, NNMT, PSMB5, EPB41L1, C1orf226, XRCC5, LDLR, CDK16, LMO1, KRT31, FHL2, FGG, CCDC71, EXOC3, CXCL14, DDX23, PTEN, IQGAP1, GABBR1, STAT5B,
ZNF582, NUCLEOLIN, RASSF3, IFT43, CACNA1D, RUBCNL, TGFB1, TSHR, SEMA4B, ACVR1, RACK1, GNA15, LPO, NFIL3, IRF2BP1, IRAK1, PTK2B, ELFN2, MRPL10, TLR7, RAD54L2, GPR179, MAPK12, HLA-DQB1, TKFC,
HEPHL1, SPIDR, MYOD1, LINC00968, HLA-DPA1, RAD23B, LIMA1, STAT2, LINC01848, HSD17B7, MARCHF11, ADAMTS2, MIR539, RPS6KA5, PTPN11, HSH2D, PRKCQ-AS1, HCAR2, AMBP, KLK9, LOC100131496, HCST, GPCPD1, MYO16, OXA1L,
SPN, IRF6, CEP15, DENND1C, NSUN5, VRK3, DEPP1, NOA1, SBNO2, PYGM, CPSF2, GRHL3, HLA-DQA1, CD59, ORC4, ZNF595, PTHLH, HOXA2, TUBB, ERF, COQ8B, CPT1C, NPC1, MIIP, PSMD3,
USP6NL, GSDMA, DGKH, PTPN6, CEACAM6, TYK2, SDR42E1, SERPINA1, DMRT2, TXN2, SYMPK, MIR4734, STAT3, RRM2B, MRPL34, AGTPBP1, GSK3A, KCNJ15, GPR132, RARG, GLTPD2, MIR889, SCAP, FNBP1, JAK1,
ABLIM1, PLCG2, OR51E2, RORA, MID1, PGF, FAAH2, TIMM9, BTF3, CASP14, THPO, NHLRC2, DAXX, GNL1, NUAK2, C1QTNF6, NRXN3, LCAT, LEPROT, RANBP1, ASTE1, MIR4257, UBE2L3, SAA1, NAV1,
MALAT1, RBP1, KCNQ4, PROM2, PMF1, LSR, SERPINB13, ANO3, S100A3, CCN1, EHHADH, ZNF148, PAX3, SACK1B, HSP90AA1, HACE1, E2F3, ZBTB41, GCDH, LINC00359, IL18BP, G0S2, HLA-DPB1, TCF7, CD55,
C1orf146, MIR423, SELPLG, SERPINB2, PABIR3, KRABD2, KLF5, EP300, C5orf58, GLYCAM1, MIR124-1, GMPPB, FTH1, IL13RA2, PHETA2, RBM3, NR3C1, KMT2A, SHC1, PRKAG1, ETFB, IL2RB, NCDN, GCN1, IL6R,
POC1A, LTBP1, JAK2, NANOG, S100A11, TRIM40, ADGRE5, DCLRE1C, CD46, NIBAN3, LY86, GHR, ZC4H2, OTX2, RECQL5, CPT1A, TNFRSF17, CISH, BCAS1, RIMKLA, LINC00558, ETS2, FGF1, ELOA-AS1, PCDHB17P,
MUC5B, NFKBIZ, LCK, SLC35F6, ATP1B4, RCN2, PRF1, IRF9, SERPINB4, HLA-DRA, ZFP36, RPA2, SYN3, TXNDC17, FAAH, CEP41, IL21, SCEL, FGL1, RELA, RGS2, LBP, SEPTIN9, GSC, BIRC3,
CD37, BIRC5, RHOA, AMIGO3, TM4SF20, C1RL, EFNA1, KCNJ2-AS1, CPT1B, FLOT2, MIR655, VEGFD, KLHDC7B, KRT5, RCAN2, RPL12, KLF11, MED9, MDC1, ZNF18, ARHGAP32, HPSE2, EOMES, RNF41, PTPN2,
LTA, RGL3, VNN3P, ZKSCAN2, CHEK2, CTSB, PITPNB, S100A8, MIR409, DDX19B, TRIM25, NME1, FES, PIGT, INTS5, ZC3H7A, MAP2K3, TAL1, IL6ST, TRIP12, MIR92B, CD19, LRG1, TRPC2, ID3,
OSM, ROCK1P1, SIM2, ELMO2, P3H3, CCN2, IRAG2, KHDRBS1, SCYL3, IGFL3, TGFB3, BCL3, SH3D19, NT5C2, SATB2, NWD2, FOXM1, PTGES3L, PRX, TMCO1, DISC2, KCNK6, ZNF718, MIR4658, SRC,
CARD9, FGA, MIR1205, JUN, ERCC1, ILK, KRT15, SRFBP1, BRME1, LOX, IFI16, SAMD1, TIMP4, ULK4P2, ZNF655, MTHFS, TSPAN18, SHH, JAK3, CKS1B, POLG2, HOXB7, CXCL8, ESAM, PIM1,
CXCR4, MIR146B, BCL6, PCDHB3, DTL, CSNK1G1, ERBIN, HOMER2, IGF1R, IL10, C11orf91, RNASE13, PDGFRB, SPHK1, EXOSC4, CCND2, FCGR1CP, NOP9, RCL1, DUSP1, YY1AP1, COPS5, ZBED6, STS, PDZK1IP1,
C20orf141, VRK1, DRC7, HIF1A, ABI1, FBXO9, DYNC1I2, CEBPB, SH3GL2, SLC13A3, LOC644656, SDHAF2, KLK11, NDUFS2, POLR2C, SERPINB5, CFAP95-DT, ASCL1, PRPH, IL24, CILK1, SCML4, LCN2, PROM1, ABCC4,
SERPINI1, AKT1, F2R, TIMP1, ACTB, LENG9, SARM1, PRKCD, SLC30A7, GABPB1-AS1, LY6H, EIF1, RET, MLPH, DPF2, MT2A, POLR2A, NPPC, RFPL4B, ERG, CCDC14, CTSH, NEO1, MIR1185-2, MASP2,
CSRP1, FASN, ST8SIA3, IFT20, YBX3, NAV2, PCDHGA3, ITPR1, AGAP2-AS1, RAC1, DNAJA1, PTGES3L-AARSD1, SVIL, SPIN4, CTF1, LYZL2, MYL1, GMDS, LINC00518, STOM, REG1A, IRAK4, FOXP1, VEGFA, APBB1,
FBXL9P, GEN1, ICAM1, S1PR1, TMED2, IFNGR1, FAM216B, SPATA6L, TXNL4B, FAP, A2M, KPNA1, SERPINB10, SOD2, ODC1, IRF1, CCL11, CEACAM21, HLA-DMA, CDH3, PRKAA2, IL2RA, TRAF3IP2, LEPR, TFAP2C,
IL1RAP, CD40, PRKAG2, GBP2, VEGFB, LEP, MIR5047, KIT, HGF, CAPS, TRIM11, DENND2B, MTOR, HNF1A, PDS5A, CXCL17, SERTAD3, TNIP1, LTB4R2, GBA1LP, HDAC3, PREPL, ALPK1, ZBTB3, CSTF2T,
PALM2AKAP2, PRKAA1, VASN, MIR641, NOS2, PDE4DIP, ASXL1, LRP1B, MET, CLEC1B, TAMM41, GFAP, HJV, TBPL2, MIR1193, ROR1, MIR4673, HHATL, LGALS3BP, MMP3, PGS1, CBL, CALML5, ATXN7L2, IL11,
ANKRD39, ARID5A, USP20, VEGFC, SOD1, PPP1R16B, LYPD1, HDAC1, TM4SF1, ITGAL, SAA2, H2AC4, BCL2, WNT5A, HNRNPU, B3GAT3, MIR124-1HG, NTF3, SUMO4, NLK, TNFAIP8, KRT6A, DTX2, HSPD1, P2RY10,
F2RL1, ACTBL2, AP5B1, PDIA5, FER, RALA, H3C2, AKAP12, PRMT1, BCLAF1, TJP2, MIR412, SLC50A1, ASB7, DCUN1D3, CHI3L1, PLSCR1, EIF2AK2, KRT13, ETV4, PLEC, GREB1, MED16, TNFRSF1A, TNFRSF10B,
NPBWR2, FGFR4, CD70, PRICKLE1, HLA-DQA2, KRTAP21-3, CREBBP, CTSE, SLC26A4, ARHGAP44, NBEA, SEC22B, ID1, SOCS3, PPP2R3A, POLA1, BCL2L12, STX4, HEATR6, SATB1, MMP7, TP53AIP1, RFX4, LMNA, BOC,
CDKN2C, IL4R, CCND3, CCR7, PSD, GRWD1, FLJ40288, CEACAM5, TRIM10, KLK6, CHST14, BRAT1, CERT1, ABL2, PERP, CCDC125, PPP2R5A, EIF4E, SOCS7, NR2F2, ADAMTS12, ULK4P3, TSC22D1-AS1, S100A10, CNOT6,
CSF3R, HSCB, BET1, CRTAM
